Organism: Homo sapiens
Source: Harmonizome dataset Roadmap Epigenomics Histone Modification Site Profiles
Set type: histone modification site profile
Association: gene-histone modification site profile associations by modification of histone near gene in cell or tissue
Measurement: histone DNA-binding by ChIP-seq

Genes (717):
A1CF A4GALT AARD ABCB4 ABCC13 ABHD12B ACSL6 ACSS3 ACTL6B ADAM5 ADAMTS1 ADAMTS12 ADAMTS9 ADGRB2 ADGRG6 ADGRL4 ADIRF ADM2 ADORA2A-AS1 ADRA2B AGTR1 AGXT2 AHNAK2 AKR7L ALKAL2
ALPK3 AMIGO1 AMPH ANKRD30B ANO3 ANXA3 APC2 APOB ARHGAP6 ARHGEF26 ARHGEF26-AS1 ARHGEF37 ARTN ASCL2 ASCL4 ASIC2 ASNS ASPDH ASPG ATP12A ATP6V1C2 ATP8B1 AVPR1B B3GALT5-AS1 B3GAT2
BAIAP2L1 BEAN1 BEX5 BHLHE23 BIK BMP5 BRINP3 BSND BTBD17 C10orf67 C11orf40 C12orf56 C16orf78 C1orf87 C1orf94 C1QL3 C1QTNF12 C1QTNF2 C1QTNF5 C2CD4A C6orf132 C7 C8orf34 C9orf50 CA7
CABCOCO1 CABYR CALB2 CALCB CAMK2B CAP2 CASP14 CBARP CBR3 CBS CCDC166 CCDC170 CCDC198 CCDC74A CCKAR CD1D CD24 CDA CDC50B CDH11 CDH12 CDH18 CDH7 CDK5R2 CDO1
CDS1 CECR2 CELF6 CELSR1 CEND1 CENPV CFAP144 CFAP184 CFAP221 CFAP90 CFD CGNL1 CGREF1 CHGA CHGB CHN1 CHRNA1 CHRNA3 CHRNB2 CHST3 CHST4 CIART CIMAP3 CLDN18 CLDN5
CLEC3A CLIC3 CLPSL2 CLSTN2 CLVS1 CMYA5 CNR1 CNTN2 CNTN5 CNTNAP4 COL13A1 COL1A2 COL21A1 COL22A1 COL24A1 COL5A2 COL6A5 COL9A2 COL9A3 COLCA1 COLEC11 CORO6 COX6B2 CPLX3 CPNE5
CPNE7 CPT1B CR1L CRB3 CRCT1 CREB3L1 CRIP1 CRLF1 CRMA CRTAC1 CSDC2 CXCL1 CYGB CYP1B1 CYP24A1 CYP2S1 CYP39A1 CYP3A43 CYP4F11 CYP4F22 CYP4Z1 DACH2 DCBLD1 DCLK1 DEFB104A
DEFB104B DGAT2 DGCR5 DGKG DGKZ DHRS3 DIPK1C DIRAS1 DIRAS2 DKK1 DKK2 DKKL1 DLC1 DLG3 DMBT1 DMRTA2 DNAH8 DNASE1L2 DOCK6 DOK5 DPP4 DPPA5 DPY19L2P4 DPYSL3 DRD4
DSCR10 DSP DTX1 DUSP26 EDIL3 EFHB EFS EGFL6 EGLN1 EGLN3 EIF4E3 ELFN2 ELOVL4 EML2 EMP2 EMX2 EPN3 ERICH3 ERICH5 ERRFI1 ESRP2 ESRRG ETNPPL ETV7 EVA1A
EXOC3L2 FABP3 FAM107A FAM110B FAM120A2P FAM124A FAM131B FAM13C FAM228A FAM241B FAM47E-STBD1 FAM78B FAM81A FBLL1 FBLN1 FBN3 FCRLB FERMT2 FGF10 FGF12 FGF5 FIGN FILIP1 FKBP1B FLJ22184
FOXR1 FRAS1 FRG2B FRMD4A FSTL3 FUT9 FXYD6 FXYD6-FXYD2 FXYD7 FZD9 GABRA2 GADD45G GAL GAL3ST4 GALNT16 GALNTL6 GALP GFPT2 GFRA2 GFRA3 GJC1 GLRA3 GLTPD2 GLUD2 GPHB5
GPM6A GPR101 GPR25 GPR62 GPR63 GPT2 GRAMD2A GREB1L GRHL2 GRID2 GRIK2 GRIN3A GRM6 GRM8 GUCY1A2 GXYLT2 H2AC2P HAGHL HAP1 HAR1A HAS3 HBEGF HCRTR2 HEPACAM HES5
HIC1 HNRNPCL1 HOMER3 HOXB13 HPSE HR HS3ST1 HS6ST3 HSPA7 HTR1E HUNK IL17RB IL17REL IL1RAPL1 INHBB INSM1 IQCJ IQCJ-SCHIP1 IRX2-DT ITGA2 ITGA8 ITGB5 KALRN KCNA4 KCNAB1
KCNB2 KCND2 KCNE4 KCNG2 KCNH4 KCNH7 KCNK5 KCNMA1 KCNQ1DN KDR KIF17 KIF1C KIF4B KITLG KLF9 KLHDC7B KLHL35 KLK10 KLK6 KLRG2 KRT77 KRTAP10-2 KRTAP12-2 KRTAP13-2 KRTAP19-1
KRTAP9-8 KY L1TD1 LAMA3 LCE1F LCE3D LELP1 LEP LGI3 LGMN LGR6 LHFPL6 LHX6 LIF LIFR LINC00242 LINC00290 LINC00485 LINC00511 LINC03042 LINGO3 LIPG LMOD1 LOC100506688 LOC100631378
LOC154449 LOC400548 LOC440461 LOC646214 LOC650293 LPA LRATD1 LRP1 LRRC56 LRRK1 LURAP1L LUZP2 LVRN LY6H LYPD3 LZTS1 MACF1 MAOB MARCHF1 MARK2P9 MBD3L1 MCAM MCIDAS MEDAG MEG3
MEGF11 MEIS2 MFRP MGC2889 MIAT MIR128-2 MIR153-2 MIR193A MIR193B MIR3193 MIR34C MIR3659 MIR4508 MIR4520-1 MIR4520-2 MIR483 MIR515-1 MIR515-2 MIR518A1 MIR520C MIR596 MMP1 MMP10 MMP23B MMP24
MOCOS MOGAT1 MOGAT3 MOXD1 MSC MT1L MTMR7 MUC12 MUC17 MYL2 MYO6 MYRF MYRIP MYT1 NBL1 NBPF15 NCMAP NCS1 NEFH NEIL1 NELL2 NFATC4 NID2 NIPAL4 NKAIN3
NLRP14 NMBR NMRK2 NNMT NOL3 NOS1 NOTCH3 NOTUM NPB NPFFR2 NPNT NPW NPY2R NRIP2 NRN1 NRXN3 NSG1 NXPH2 OLFML2B OPALIN OPCML OPRK1 OR1I1 OR2W1 OR56A5
OR5AU1 OR6C3 OR6C74 OR9Q1 OSBPL6 P2RY6 P3H2 P3H4 PABPC3 PAK3 PALM2AKAP2 PALM3 PAQR9 PCDHA12 PCDHA13 PCDHB1 PCDHGC4 PCOLCE2 PDE1C PDK4 PELO PF4V1 PGAM2 PGCKA1 PGLYRP4
PGM5 PID1 PLA2G7 PLAAT5 PLAC9 PLEKHG3 PLIN5 PLPP4 PNMA2 PNMA3 PNMT POPDC1 POU3F2 PP14571 PPP1R1A PPP1R2B PRDM5 PRDM6 PRICKLE1 PRIMA1 PRKAA2 PROK1 PROK2 PRR18 PRR23C
PRR35 PRSS12 PRSS3 PSKH2 PTCHD4 PTGIS PTGR1 PTH2R PTHLH PTN PTPRR PTPRT PTPRZ1 PVT1 PYDC1 RAB3IL1 RAMP1 RAMP3 RAP1GAP RAPH1 RARRES1 RARRES2 RASEF RASGRF2 RASL11B
RASL12 RBP1 RBP4 RBPMS2 RGCC RGL3 RGS7BP RGS8 RIMKLA RIN1 RIPK4 RNF126P1 RNF157 RNF175 RNF207 RPRML RSPO4 RTKN RTN4RL2 RYR3 SACK1B SACS SALL1 SAMD14 SCG5
SCGB1B2P SCN5A SCNN1B SCP2 SDC1 SEMA3B SEMA3E SEMA5A SEMA6A SEMG2 SEZ6L2 SFRP4 SFRP5 SFTA3 SIAH3 SLC13A4 SLC16A2 SLC19A3 SLC22A7 SLC24A4 SLC25A27 SLC25A48 SLC2A14 SLC35F3 SLC36A3
SLC37A2 SLC52A1 SLC5A4 SLC6A12 SLC6A13 SLC6A15 SLC6A3 SLC6A9 SLC7A10 SLC9A2 SLCO2A1 SMTNL2 SNAR-C3 SNX16 SNX22 SORCS3 SOX13 SOX17 SOX9 SPAG6 SPATA31E1 SPATA6L SPRR2B SRD5A2 SRMS
SRPX SRPX2 ST6GALNAC2 STC1 STEAP4 STXBP5L STXBP6 SUSD5 SVOP SYCP1 SYDE2 SYNDIG1 SYNE4 SYNGR3 SYNPO2 SYT1 SYT13 TACR1 TAMALIN TBC1D9 TBXT TCEAL2 TCEAL6 TCF15 TCL1A
TEKT2 TEX15 TEX26 TF TFAP2C TFCP2L1 THBD THBS1 TLL1 TMCC3 TMEM132C TMEM163 TMEM196 TMEM207 TMEM229A TMEM235 TMEM26 TMEM45B TMEM51 TMEM51-AS1 TMEM63C TMEM98 TNC TNFRSF11B TNFRSF13C
TNFRSF8 TNK1 TOX3 TPM1 TPPP TPTEP1 TRPC6 TRPM3 TSPAN8 TTC39A TTYH1 UBL4B UBXN10 UNC5C UNC5D UNC80 UNC93A UNCX VASH1 VASH2 VDR VSTM1 VSTM4 VTRNA1-3 WFDC11
WFDC13 WHRN WT1 WT1-AS WWC2-AS2 XDH YIPF7 ZFP37 ZFP42 ZFYVE28 ZFYVE9 ZMYND15 ZNF214 ZNF215 ZNF232 ZNF454 ZNF560

Gene set: H3K27me3_CD34 Primary Cells
